# negative regulation of cellular response to insulin stimulus

Organism: Rattus norvegicus
Source: Gene Ontology annotations
Aspect: biological process
Evidence codes: IEA electronic annotation; IMP mutant phenotype; ISO sequence orthology

Any process that stops, prevents or reduces the frequency, rate or extent of cellular response to insulin stimulus.

Genes annotated directly (7):
- Appl2 (adaptor protein, phosphotyrosine interacting with PH domain and leucine zipper 2): involved in, IEA; ISO
- Grk2 (G protein-coupled receptor kinase 2): involved in, IMP PMID:23913704
- Lpl (lipoprotein lipase): involved in, IMP PMID:25931001
- Mir15b (microRNA 15b): involved in, ISO
- Mir195 (microRNA 195): involved in, ISO
- Pparg (peroxisome proliferator-activated receptor gamma): involved in, ISO
- Sco1 (synthesis of cytochrome C oxidase 1): acts upstream of or within, ISO

Further genes annotated to more specific terms (52):
- Ahsg (alpha-2-HS-glycoprotein)
- Ankrd26 (ankyrin repeat domain 26)
- Blvrb (biliverdin reductase B)
- Cul7 (cullin 7)
- Enpp1 (ectonucleotide pyrophosphatase/phosphodiesterase 1)
- Fbxw8 (F-box and WD repeat domain containing 8)
- Gpr21 (G protein-coupled receptor 21)
- Grb10 (growth factor receptor bound protein 10)
- Grb14 (growth factor receptor bound protein 14)
- Gsk3a (glycogen synthase kinase 3 alpha)
- Gsk3b (glycogen synthase kinase 3 beta)
- Il1b (interleukin 1 beta)
- Inpp5k (inositol polyphosphate-5-phosphatase K)
- Inppl1 (inositol polyphosphate phosphatase-like 1)
- Irs1 (insulin receptor substrate 1)
- Kank1 (KN motif and ankyrin repeat domains 1)
- Lep (leptin)
- Lmbrd1 (LMBR1 domain containing 1)
- Lonp1 (lon peptidase 1, mitochondrial)
- Mir143 (microRNA 143)
- Mstn (myostatin)
- Nck1 (NCK adaptor protein 1)
- Ncoa5 (nuclear receptor coactivator 5)
- Nucb2 (nucleobindin 2)
- Nucleolin (nucleolin multifunctional protein)
- Pid1 (phosphotyrosine interaction domain containing 1)
- Pip4k2a (phosphatidylinositol-5-phosphate 4-kinase type 2 alpha)
- Pip4k2b (phosphatidylinositol-5-phosphate 4-kinase type 2 beta)
- Pip4k2c (phosphatidylinositol-5-phosphate 4-kinase type 2 gamma)
- Prkaa1 (protein kinase AMP-activated catalytic subunit alpha 1)
- Prkca (protein kinase C, alpha)
- Prkcb (protein kinase C, beta)
- Prkcd (protein kinase C, delta)
- Prkcq (protein kinase C, theta)
- Prkcz (protein kinase C, zeta)
- Ptpn2 (protein tyrosine phosphatase, non-receptor type 2)
- Ptpre (protein tyrosine phosphatase, receptor type, E)
- Ptprf (protein tyrosine phosphatase, receptor type, F)
- Ptprj (protein tyrosine phosphatase, receptor type, J)
- Rbx1 (ring-box 1)
- Rela (RELA proto-oncogene, NF-kB subunit)
- Rps6kb1 (ribosomal protein S6 kinase B1)
- Rps6kb2 (ribosomal protein S6 kinase B2)
- Slc27a4 (solute carrier family 27 member 4)
- Socs1 (suppressor of cytokine signaling 1)
- Socs3 (suppressor of cytokine signaling 3)
- Tns2 (tensin 2)
- Trib3 (tribbles pseudokinase 3)
- Trim72 (tripartite motif containing 72)
- Ucn2 (urocortin 2)
- Ybx1 (Y box binding protein 1)
- Zfp592 (zinc finger protein 592)

Identifier: GO:1900077
Synonyms: down regulation of cellular response to insulin stimulus; down-regulation of cellular response to insulin stimulus; downregulation of cellular response to insulin stimulus
Parent terms: is a negative regulation of cellular process; is a negative regulation of response to stimulus; is a regulation of cellular response to insulin stimulus
Regulates: negatively regulates cellular response to insulin stimulus
Child terms with annotated genes: negative regulation of insulin receptor signaling pathway (54)
